# mRNA_CTNNB1_19796622

Organism: Homo sapiens
Source: Harmonizome dataset ESCAPE Omics Signatures of Genes and Proteins for Stem Cells
Set type: PubMedID
Association: gene-PubMedID associations by PubMedID of publication reporting gene signature
Measurement: association by data aggregation

Positive association (62):
AGO4, ANXA13, BDKRB2, C3orf52, C3orf70, CBFA2T3, CDX1, CH25H, CIMAP1C, CLDN11, CSF3R, CUBN, CYP4F12, ELMOD1, EYA4, FAM217A, FAR2, GABRA2, GPR137C, GPR21, HAND2, HBE1, IFNB1, IRAG1, JAML,
KCNQ1OT1, KLB, KRTAP4-3, LCE3C, LHX9, LRRC31, LRRC75B, LRRN3, MC2R, MEG3, MYO3A, NOL4, NOS1AP, NRP2, OR2T4, OR4C13, PAX2, PPBP, PTGER2, RFPL4A, RIPOR2, RNASE2, SAMD4A, SBK3, SCRG1,
SLC15A1, SULT1B1, TBC1D8B, TFEC, TLX3, TMEM217, TPSG1, TRIM72, UGT2B28, WDR72, ZG16, ZNF641

Negative association (121):
TMEM255B, TLX1, GPR27, FZD3, ASZ1, SGPP2, ELF4, TIE1, ARMC3, BLK, ISL1, SCG3, MCOLN2, CHIT1, AFF2, CYP26A1, DMRT3, AVPR1A, ADGRG4, CPB1, CCDC148, LSAMP, GNAO1, PDHX, PRSS51,
BCL11B, PCDHA4, HRNR, EYA2, FOXD4, GRIN3B, SLC1A1, FAM209B, TMC5, GPR142, UCP1, PNLIP, POM121L2, TAS1R2, ST6GALNAC5, GNG12, NR2F1, FABP1, SOSTDC1, MGAT4C, GRID2IP, ARHGAP18, MYO15A, HOXC12, MIAT,
GDPD2, DLX5, CRISPLD1, CHRM3, GABRR3, SPINK7, DISP2, ATP2B2, ASB4, HMX2, RDH8, TRIM52, CFAP221, ABO, DUSP18, FGL2, NME2, MOGAT1, SOX3, MBL2, DHRS2, MANSC4, RTL1, PABPN1L, DIO3,
RAB9B, PCDH8, RBM46, RGS7, P3H2, FLT4, WDR17, CLEC2D, PAQR6, RASSF5, LMTK2, CDC26, OR4D5, IGSF9B, RNF180, GPRIN2, HS3ST4, KLK6, HOXB5, LRRC18, ZFAND4, OLIG3, RNF212, ZNF3, SLC7A10,
HABP2, FCRLB, RFX8, PTPN5, TMEM171, POU4F3, FAM221B, EFCAB5, ZDHHC22, KIAA0040, SLC35F1, KCNAB3, PNLIPRP2, PGK2, GPR85, CNTNAP3, MPZ, CACNA2D3, MPZL3, KCNE3, ANXA10

Study: PMID:19796622
